Organism: Mus musculus (genes given as human orthologs)
Source: Harmonizome dataset Allen Brain Atlas Adult Mouse Brain Tissue Gene Expression Profiles
Set type: tissue
Association: gene-tissue associations by differential expression of gene across tissues
Measurement: gene expression by in situ hybridization

High expression (499):
SLC9A2 TSPAN13 ENTREP2 RBM22 CD40 GPR161 FIBCD1 NMT1 PTPRG PKP2 ARL15 ZDHHC2 PLXNA1 SH3RF1 MAPK7 ARHGAP12 LYPLA2 SEMA3E CHRD CTSG SPINK8 BRD9 ELFN2 GABRA2 KSR1
GNPTAB GRIN2A MATN2 IQGAP2 ZDHHC7 PIBF1 TMEM167B DIMT1 ZRANB3 NFKBIZ BAG5 RAB8B ARPC5 CNIH2 ABI1 SSTR4 FLAD1 GDF5 SERTM1 ZER1 PRPF39 BRAF MICAL2 RGS14 SLC8A1
KLK8 ERN2 PRRC1 RCHY1 LACC1 EGLN3 DOCK4 PLPBP PDE11A FOXN4 EXOC6B ZHX3 CTRB2 CELF5 PPP1R15B MMD CEBPA MAN1A1 DDX10 YEATS2 TFDP2 HIPK4 RIPOR1 MYLIP CLCN2
ARHGEF28 FBRSL1 NSMCE3 DYRK2 GRIA1 ALOX12B CNKSR2 FOXG1 CCNG2 SIPA1L3 CACNG8 EFNA3 CMKLR1 SEPTIN9 DDHD2 AGBL4 CTTN WARS2 DRD5 HUNK TMEM150C FAAH COL7A1 GPT2 STIM2
ANKEF1 SLC9A4 LOC101928220 TRAIP COL20A1 BCL9 NCBP1 SLC26A4 FBXO21 MUC20 SKIC8 EPS15 MTMR1 ARHGAP39 TBC1D1 TRPM8 CSTF2T CD8A NDST3 STXBP5 NEUROD6 SLC35F5 GNAQ CSNK1A1 GPKOW
CDC25B DLGAP1 NUMBL FAM76A ADCY9 ZNF182 OCIAD2 ESYT2 MRPL53 COQ8A CBY3 ITM2B CCDC169 GALNT9 GMPPB SLC36A2 GALNTL6 GNG10 MRPL11 SNX2 FER GRIA2 HEBP1 STOM CAMTA2
ATP13A3 FOXN2 HARBI1 TMEM74 DTX4 WASHC3 ACTR3 INSIG2 NPR3 TRPC4 WDR1 PFN1 RNFT2 CACTIN CAMKK1 ROCK1 LOC728637 LCLAT1 THPO ZEB2 USF1 USP46 RHOB SLC39A1 TRIM2
KIFBP TRIM38 KCNJ6 NPM2 ANKS1B ZDHHC23 TOMM22 MYADM XTBD1 YIPF3 ARHGEF25 TVP23B OAZ3 PTEN PPM1E AASDH POLE4 TOMM34 UNC5A MPV17 SHISA6 TFDP1 LYAR AKAP13 NPPC
DHRS4 SCHIP1 NSMCE4A DCTN2 FBXW5 NTRK3 GOLM2 OTUB2 DHX33 KIF1C KIAA1191 MMADHC SKIC2 PDZD11 GRPEL2 SND1 PARP1 QRICH1 SETD4 ZNF382 GPR21 HNRNPLL ATP6V1G2 CAMK1G CBR4
CRMP1 SLC1A1 LUZP2 RMND5B DNAH9 ZNF281 RUNX2 FBN2 LRP1 GTPBP1 SEPHS1 CRIM1 TBCCD1 BCL11A NR3C2 SH3BP5 IPO11 SLC4A7 KPNA3 FAM131A LPL SLIT3 GSPT1 MSTN TRIM33
HPCA MED14 MAK16 U2AF2 RAB3IP AKT3 CLOCK ZNF277 FKBP1A RHOT2 NGF TMEM247 MAP10 PSMB5 TNRC6C USP13 PIK3AP1 PCLAF CGGBP1 DUSP4 CSNK1D EFHB TLE1 EPHA7 IGFBP4
SCN8A WFS1 PRSS38 NBEA UIMC1 ACAP2 PRDM15 DARS1 JPH1 CBL EPHA4 ZNF648 PFAS ROS1 MED10 CFP KCTD13 TGFB2 PTPRU GALNT17 CREB3L4 MCHR1 VPS26A SORT1 DSCAML1
ZNF260 HSH2D ACVR1 TCF4 SRSF9 PCDH20 NKAP RAMP1 NSD3 VIPAS39 PSMB3 SMIM24 SRSF7 DCTN6 MIMS2 CDH11 CCN3 RAB26 GSE1 GPD2 LYSMD4 ABHD17C ARF1 XPOT GABRA5
DSC1 RAPGEF5 HNRNPK PIP5K1A HMG20A B3GAT1 SFRP4 FKBP8 CHEK2 WRAP53 RNF2 BCDIN3D NR4A3 ERCC1 GZF1 UCMA FAM171B OFD1 FYB2 DUSP6 GBP3 IQCC RPL22 TXNDC15 ZNF236
OLA1 PDHA1 NUDT14 TAOK1 KIF20A DYNLL1 PLPPR4 PYGO1 DIO3 BRI3 DNASE1L2 PPP3CB GSTK1 TNR ZNF846 OSBPL6 EIF3E DHDH BTBD9 SPON1 KRT82 NAA35 PORCN SAE1 NSL1
PDE1A METTL23 DNAL1 GABRB3 TUB CDC42SE2 RTF1 ATP6V0D2 PCK2 ARF3 AHDC1 NAT14 WSCD2 TMEM200A GATB SRSF10 MTX1 PCDHGA5 GPATCH1 LMO1 MFAP1 KIT SUSD6 PPP3R1 SOWAHA
ATP5MK TOPORS TNFRSF25 CNPY3 MPHOSPH6 ABI2 ZBTB10 PCDH19 S100A5 DAB1 ZNF286A IL13 NDEL1 IPO7 PLPP6 ZNF667 PAWR PXDN COG5 TBC1D19 DDN MINDY3 ORC2 OSBPL11 RB1
KLC3 MEGF9 DUS4L IRAG2 RAPGEF6 APBB1IP DDX31 MRPL30 TIMM21 ELK1 CCNT1 SENP3 ARPC3 FERRY3 FRY FAM220A FBXW4 SLC24A2 HPS6 GRIN2D IP6K1 CHRM1 DKK3 RSF1 ATP2B1
ATP5MF-PTCD1 LNX2 RCVRN VPS29 LCT SSX2IP MCL1 NUP85 APH1A ZNF169 ARHGEF26 ABCE1 JAZF1 SINHCAF MALSU1 SCEL ATG13 PRKAG2 CHCHD4 ADNP2 CPOX CRYM ROGDI RASL11B MMD2
CCL5 SDHB SNX30 PRNP HTR1A GLRX2 C2CD5 ELK4 ZNF428 SHISA7 ARGLU1 NDST4 HNRNPAB PGAM5 IRF2BP1 FANCD2 CCDC43 R3HCC1L ERRFI1 THBS4 UBE2G2 SLC10A7 DZIP3 CSTF3

Low expression (373):
PLD1, ZDHHC19, PBK, CAMK2D, CCNO, OGFOD3, CIDEB, PEAR1, FXYD4, CYTIP, JAM2, TINAG, VAT1L, C16orf78, PLCXD2, KRT26, CYP39A1, FBXO3, HOXD10, RNASE10, ACSM4, C1orf50, TREX2, SPP1, GBE1,
MAVS, LEF1, CCR2, EPPIN-WFDC6, ACER3, PAPPA, GPR153, SYNGR4, HYAL4, A3GALT2, ERAS, HOXB13, ALDH1A2, CD48, TTF2, TTC39A, ZSCAN10, GRIA4, OR56A4, TLR2, TIMM22, CSDC2, GABRG1, VWA5B2, SCGB3A1,
GPR68, LY96, PRUNE2, SOX17, ECE2, NRG2, TFB1M, CACNG4, ZBTB14, C1QTNF3, LILRB4, TMTC4, FLYWCH2, ABCC12, UGT1A4, TNRC6A, SULT6B1, ASB12, NHERF2, TMEM145, OOSP2, ARHGEF15, MRGPRD, ETNPPL, GPR65,
MRGPRX4, FAM151B, MBD5, IGSF3, PACC1, TDRD6, CASKIN2, MICAL3, SLC8A3, NOVA1, LYZ, GPR141, LCA5L, ELMO1, SLC12A3, MBD3L1, CUX2, ANO6, ATOH1, TAS2R41, CTNNA3, TNFRSF8, MOB3B, LRRC8A, IMPG2,
GSTCD, FHIT, PACSIN2, TSPAN17, LGR5, LHX9, GPR87, KYAT1, GJB5, DYNLT5, LRAT, C6orf118, ISL1, FLT1, LSP1, FCGRT, RIMOC1, CRISPLD2, DYNLT2B, HDAC10, COL15A1, ITM2A, ADCY10, LOC730159, ADARB1,
CARNS1, MYLK, RIPOR3, ITIH5, ZNF276, TAPBP, SESN3, MYBPC3, NAT1, ANXA5, PHEX, PDP2, LYZL4, ZNF627, SRD5A1, BTC, ZFHX3, TLN1, GPR6, PDGFRL, FBRS, HIP1R, FBXW10, OR2T6, CDH23,
RGS7, RNF152, LY6G6D, TCIRG1, ALS2CL, GPR139, IL38, TNS2, GLRA3, SPATA20, S1PR2, SHISA9, LPIN1, HOXB2, TRIM47, TCF21, KGD4, ACLY, ANKRD22, DNM3, ITGA10, ENTPD2, HAPLN2, CACNA2D2, CACNG5,
ENDOG, KLHL10, NPHP3, FAM209B, EFEMP1, MAPT, RDH12, SH2D3C, BLVRA, ADGRF4, UTS2B, GRK5, KCTD19, MAGEB1, CDK2AP1, CD74, PPP2R5B, MYO10, OAS1, GRIN3B, HFM1, FIGN, TMEM209, DNAJC19, LOC100505478,
LCOR, PAIP2B, P2RY14, ITGA2, GOLT1A, TMEM253, EDIL3, TMC7, RASSF2, ESYT1, SYK, POLD1, ZNF385A, WDR38, LOC81691, NCAPG2, CYP2J2, TSPAN4, AGAP1, CTRL, FERMT3, FGF8, GTF2IRD1, KAT2B, TIMP2,
GK2, DRC3, BCL2, HDAC8, LDLRAD3, MYOM2, RTL8C, ZDHHC22, FGF12, ARMCX6, CHML, MAGT1, BBC3, CPA6, TNFSF13B, PPARGC1A, KBTBD11, RRAD, LEP, CPVL, GLDN, OR4E2, AANAT, EBF3, BHMT2,
CDH7, MEFV, TFPI, CMA1, MRPL51, SGSM1, SLC4A3, ARID1A, CAVIN4, PDGFRB, ZNF580, LRRK1, XIAP, POC1B, SLC6A12, DCK, ARHGAP36, DDHD1, RXFP4, PCP4, MAPK6, CITED1, LIPE, TBC1D4, ADCYAP1,
POPDC2, VWA1, TOR1AIP2, FAAP100, MINAR1, TMEM41B, DNAJC27, ENTPD3, PRIM1, ISOC1, SLC9B2, GLB1L, SERPINB7, SLC26A3, WFDC5, SPINT4, FAM219B, TMEM160, BMX, SLC8B1, MYBBP1A, PLSCR1, TP53BP2, UNC45B, SYCP2,
PHOX2A, DPY19L4, RHBG, GLRA1, AGMO, HSPA13, ANKRD23, PHACTR4, CMC1, BLOC1S4, ELAPOR2, MGST2, SLC9A5, EPHA8, GUSB, FGFRL1, DNAJB4, OR4K2, CDCP1, IL13RA2, ACVRL1, SLCO1B3, EN2, KNTC1, GMNN,
LIMK2, CCR3, SNX22, LYZL6, IFT27, ALMS1, MAB21L1, RRM1, MTM1, MYOT, TTK, TMEM184B, RIT2, MACROH2A2, CNTFR, SAMHD1, PRPS1L1, NPFFR2, HMGCLL1, ZNF516, ZNF658, ZSCAN29, SAMD4A, TCAF2, RTL8B,
BEAN1, SNAPC4, FAM162B, CLEC10A, PADI4, MRGPRG, ADORA3, MYC, TEX36, NMUR1, LOC102723899, BOK, PDCD11, PIK3CA, AKAP12, MS4A8, CFH, OR10V1, LRP2BP, MUM1, NT5C3A, PLPP7, CNTN6

Gene set: Field CA1, pyramidal layer
